Set: PMC5700962 F12
Species: Homo sapiens
Database: Enrichr library PFOCR Pathways 2023
Study: PMC5700962
Set type: genes read from a pathway figure of a published paper
Resource: https://pfocr.wikipathways.org/

Genes (14):
BUB3, CD7, CDC20, CDK2, CDK7, DBF4, E2F1, E2F4, MDM2, PCNA, RAD21, SKP2, SMAD4, SMC3
